Disease: Alcohol Withdrawal Seizures
Species: Homo sapiens
Database: DisGeNET, all sources
UMLS: C0586323
Class: Disease or Syndrome

Score 0.3 or more (2):
SLC29A1, MPDZ

Score below 0.1, mostly text-mined (6):
- SLC6A3 (solute carrier family 6 member 3)
- GABBR1 (gamma-aminobutyric acid type B receptor subunit 1)
- APOE (apolipoprotein E)
- CNR1 (cannabinoid receptor 1)
- HTR2C (5-hydroxytryptamine receptor 2C)
- MTHFR (methylenetetrahydrofolate reductase)
